cilium (GO:0005929)
Rattus norvegicus, miEAA, GO Annotations indirect mature

microRNAs (6):
- rno-miR-195-5p
- rno-miR-34a-3p
- rno-miR-16-5p
- rno-miR-9a-5p
- rno-miR-214-3p
- rno-miR-15b-5p
